GO term: neuronal action potential
Species: Homo sapiens
Database: Gene Ontology annotations
Description: An action potential that occurs in a neuron.
Identifier: GO:0019228
Parent terms: is a action potential; part of transmission of nerve impulse
Aspect: biological process
Evidence codes: IBA biological aspect of ancestor; IDA direct assay; IEA electronic annotation; IMP mutant phenotype; ISS sequence or structural similarity

Genes annotated directly (11):
- ANK3 (ankyrin 3): involved in, ISS
- CHRNA1 (cholinergic receptor nicotinic alpha 1 subunit): involved in, IMP PMID:8872460
- GPER1 (G protein-coupled estrogen receptor 1): involved in, ISS
- KCNMB1 (potassium calcium-activated channel subfamily M regulatory beta subunit 1): involved in, IBA
- KCNMB2 (potassium calcium-activated channel subfamily M regulatory beta subunit 2): involved in, IDA PMID:10692449; IBA
- KCNMB3 (potassium calcium-activated channel subfamily M regulatory beta subunit 3): involved in, IDA PMID:10692449; IBA
- KCNMB4 (potassium calcium-activated channel subfamily M regulatory beta subunit 4): involved in, IDA PMID:10692449; IBA
- MYH14 (myosin heavy chain 14): involved in, IMP PMID:21480433
- SCN2A (sodium voltage-gated channel alpha subunit 2): involved in, IMP PMID:17021166; IMP PMID:29844171; ISS
- SCN4B (sodium voltage-gated channel beta subunit 4): involved in, IDA PMID:24297919
- SCN9A (sodium voltage-gated channel alpha subunit 9): involved in, IDA PMID:30795902

Genes annotated directly: involved in, ISS; IEA (5):
- KCNA1 (potassium voltage-gated channel subfamily A member 1)
- KCNK4 (potassium two pore domain channel subfamily K member 4)
- KCNA2 (potassium voltage-gated channel subfamily A member 2)
- KCNK2 (potassium two pore domain channel subfamily K member 2)
- ASIC5 (acid sensing ion channel subunit family member 5)

Genes annotated directly: involved in, IEA (6):
- GRIA1 (glutamate ionotropic receptor AMPA type subunit 1)
- KCND2 (potassium voltage-gated channel subfamily D member 2)
- MTOR (mechanistic target of rapamycin kinase)
- NPR2 (natriuretic peptide receptor 2)
- P2RX1 (purinergic receptor P2X 1)
- SCN11A (sodium voltage-gated channel alpha subunit 11)
